Hoxb1 (homeobox B1)
Mus musculus, TFLink, small-scale evidence

Targets (4):
- Epha2 (Eph receptor A2): inferred by curator [TRED, TRRUST]; PMID 17202159, 9733765, 29087512
- Hoxb1 (homeobox B1): inferred by curator [TRED]; PMID 17202159
- Hoxb2 (homeobox B2): inferred by curator [TRED]; PMID 17202159
- Phox2b (paired-like homeobox 2b): inferred by curator [TRED, TRRUST]; PMID 17202159, 15289435, 29087512
